Organism: Arabidopsis thaliana
Source: Gene Ontology annotations
Aspect: molecular function
Evidence codes: IBA biological aspect of ancestor; IDA direct assay; IEA electronic annotation

Genes annotated directly (1):
- SOX: enables, IDA PMID:11598126; IEA; IBA

GO term: sulfite oxidase activity
Catalysis of the reaction: H2O + O2 + sulfite = H2O2 + H+ + sulfate.
Identifier: GO:0008482
Synonyms: sulphite oxidase activity
Parent terms: is a oxidoreductase activity, acting on a sulfur group of donors, oxygen as acceptor
